Organism: Aspergillus nidulans FGSC A4
Source: Gene Ontology annotations
Aspect: molecular function
Evidence codes: IBA biological aspect of ancestor; IEA electronic annotation

Genes annotated directly (1):
- ANIA_01428: enables, IBA; IEA

GO term: N-acetylglucosamine-6-phosphate deacetylase activity
Catalysis of the reaction: H2O + N-acetyl-D-glucosamine 6-phosphate = acetate + D-glucosamine 6-phosphate.
Identifier: GO:0008448
Parent terms: is a hydrolase activity, acting on carbon-nitrogen (but not peptide) bonds, in linear amides; is a deacetylase activity
